microRNA set: dendrite self-avoidance (GO:0070593)
Species: Mus musculus
Database: miEAA, GO Annotations indirect mature

microRNAs (23):
mmu-miR-10a-5p, mmu-miR-10b-5p, mmu-miR-1194, mmu-miR-1195, mmu-miR-1199-5p, mmu-miR-124-3p, mmu-miR-136-5p, mmu-miR-15a-5p, mmu-miR-1954, mmu-miR-1964-5p, mmu-miR-208a-5p, mmu-miR-298-5p, mmu-miR-3089-5p, mmu-miR-339-5p, mmu-miR-491-5p, mmu-miR-5101, mmu-miR-5106, mmu-miR-5114, mmu-miR-665-3p, mmu-miR-703, mmu-miR-706, mmu-miR-709, mmu-miR-758-3p
